Cell type: Early effector T cell, Peripheral blood
Species: Homo sapiens
Database: CellMarker 2.0
Papers: Single Cell Transcriptomics Implicate Novel Monocyte and T Cell Immune Dysregulation in Sarcoidosis. Frontiers in immunology 2020 (PMID 33363531)
Tissue: Peripheral blood
Condition: normal

Marker genes (2):
- CD3D (CD3 delta subunit of T-cell receptor complex): experiment (PMID 33363531)
- GZMK (granzyme K): experiment (PMID 33363531)
